Organism: Homo sapiens
Source: Biocyc, Enrichment Map gene sets

Genes (1):
GMDS

Pathway: GDP-L-fucose biosynthesis I (from GDP-D-mannose)
Identifier: PWY-66
